Compound: cefazolin
Species: Homo sapiens
Database: DSigDB
Evidence: PubChem bioassay activity

Targets (1):
- NFE2L2 (NFE2 like bZIP transcription factor 2): Ratio Potency (uM) 26.6011 uM
